microRNA set: mir-210
Organism: Rattus norvegicus
Source: miEAA, miRBase Family precursor

microRNAs (1):
- rno-mir-210
